# ampicillin CTD 00005394

Organism: Homo sapiens
Source: Enrichr library DSigDB
Set type: genes related to a drug: targets, kinase assay hits, perturbation signatures and literature links
Resource: http://tanlab.ucdenver.edu/DSigDB/DSigDBv1.0/

Genes (91):
- ABCC3 (ATP binding cassette subfamily C member 3)
- ABCC4 (ATP binding cassette subfamily C member 4 (PEL blood group))
- AKR1B10 (aldo-keto reductase family 1 member B10)
- AKR1C2 (aldo-keto reductase family 1 member C2)
- AMOT (angiomotin)
- ANKRD1 (ankyrin repeat domain 1)
- APEX1 (apurinic/apyrimidinic endodeoxyribonuclease 1)
- APOBEC3G (apolipoprotein B mRNA editing enzyme catalytic subunit 3G)
- AQP3 (aquaporin 3 (Gill blood group))
- ARG1 (arginase 1)
- ARHGDIA (Rho GDP dissociation inhibitor alpha)
- ARRDC3 (arrestin domain containing 3)
- ARRDC4 (arrestin domain containing 4)
- ASNS (asparagine synthetase (glutamine-hydrolyzing))
- BPIFB2 (BPI fold containing family B member 2)
- CA9 (carbonic anhydrase 9)
- CALR (calreticulin)
- CCN1 (cellular communication network factor 1)
- CCPG1 (cell cycle progression 1)
- CES1 (carboxylesterase 1)
- CHST15 (carbohydrate sulfotransferase 15)
- CKB (creatine kinase B)
- CLGN (calmegin)
- CLIC3 (CLIC family member 3)
- CP (ceruloplasmin)
- CREB3L3 (cAMP responsive element binding protein 3 like 3)
- CSTA (cystatin A)
- CYP1A1 (cytochrome P450 family 1 subfamily A member 1)
- CYP24A1 (cytochrome P450 family 24 subfamily A member 1)
- DKK1 (dickkopf Wnt signaling pathway inhibitor 1)
- DUSP1 (dual specificity phosphatase 1)
- DUSP7 (dual specificity phosphatase 7)
- EDN1 (endothelin 1)
- ESM1 (endothelial cell specific molecule 1)
- FILIP1L (filamin A interacting protein 1 like)
- FXYD1 (FXYD domain containing ion transport regulator 1)
- GCLC (glutamate-cysteine ligase catalytic subunit)
- GCLM (glutamate-cysteine ligase modifier subunit)
- GLS (glutaminase)
- GPAT3 (glycerol-3-phosphate acyltransferase 3)
- HOXD1 (homeobox D1)
- IFRD1 (interferon related developmental regulator 1)
- IGFBP3 (insulin like growth factor binding protein 3)
- JDP2 (Jun dimerization protein 2)
- JUND (JunD proto-oncogene, AP-1 transcription factor subunit)
- LAIR2 (leukocyte associated immunoglobulin like receptor 2)
- LCN15 (lipocalin 15)
- LOX (lysyl oxidase)
- MAZ (MYC associated zinc finger protein)
- MBD2 (methyl-CpG binding domain protein 2)
- MIR22HG (MIR22 host gene)
- MTSS2 (MTSS I-BAR domain containing 2)
- NHERF2 (NHERF family PDZ scaffold protein 2)
- NQO1 (NAD(P)H quinone dehydrogenase 1)
- PA2G4 (proliferation-associated 2G4)
- PABPC1L (poly(A) binding protein cytoplasmic 1 like)
- PDP2 (pyruvate dehydrogenase phosphatase catalytic subunit 2)
- PFKFB3 (6-phosphofructo-2-kinase/fructose-2,6-biphosphatase 3)
- PGC (progastricsin)
- PIR (pirin)
- PKM (pyruvate kinase M1/2)
- PLPPR1 (phospholipid phosphatase related 1)
- POLH (DNA polymerase eta)
- POLI (DNA polymerase iota)
- POLK (DNA polymerase kappa)
- PON1 (paraoxonase 1)
- PSIP1 (PC4 and SRSF1 interacting protein 1)
- PTGR1 (prostaglandin reductase 1)
- PTMS (parathymosin)
- RECQL (RecQ like helicase)
- RGCC (regulator of cell cycle)
- SAMD1 (sterile alpha motif domain containing 1)
- SGK2 (serum/glucocorticoid regulated kinase 2)
- SLC1A2 (solute carrier family 1 member 2)
- SLC22A15 (solute carrier family 22 member 15)
- SLC2A3 (solute carrier family 2 member 3)
- SLC6A14 (solute carrier family 6 member 14)
- SLC6A8 (solute carrier family 6 member 8)
- SLC7A11 (solute carrier family 7 member 11)
- SMIM14 (small integral membrane protein 14)
- SRXN1 (sulfiredoxin 1)
- TAGLN (transgelin)
- TEK (TEK receptor tyrosine kinase)
- TIMP1 (TIMP metallopeptidase inhibitor 1)
- TPM4 (tropomyosin 4)
- TRIM16 (tripartite motif containing 16)
- TTYH3 (tweety family member 3)
- TUBB1 (tubulin beta 1 class VI)
- TUBE1 (tubulin epsilon 1)
- UHRF1 (ubiquitin like with PHD and ring finger domains 1)
- VLDLR (very low density lipoprotein receptor)
